L-histidinol-phosphate:2-oxoglutarate transaminase activity
Schizosaccharomyces pombe, Gene Ontology annotations

Catalysis of the reaction: L-histidinol-phosphate + 2-oxoglutarate = 3-(imidazol-4-yl)-2-oxopropyl phosphate + L-glutamate.

Identifier: GO:0004400
Synonyms: histidinol-phosphate aminotransferase activity; histidinol-phosphate transaminase activity
Parent terms: is a amino acid transaminase activity
Aspect: molecular function
Evidence codes: IEA electronic annotation; TAS traceable author statement

Genes annotated directly (1):
- his3 (bifunctional histidinol-phosphate aminotransferase/imidazole acetol phosphate transaminase His3): enables, TAS PMID:8159167; IEA
